Organism: Homo sapiens
Source: ChEA3 tissue library, retina
Content: genes co-expressed with the factor in samples of this tissue

Co-expressed genes (300):
SLC3A2 MANF SRPRA RPN1 HERPUD1 NEU1 RNF114 NFE2L1 RHOQ HYOU1 B3GNT2 HM13 HSPA5 CERS2 DERL1 SIAH2 TRAPPC3 SERTAD3 UAP1L1 SND1 PHKA1 VPS26C PROSER2 TMED10 ALG2
PPP2R5A ATP6V0E1 ZNF57 OSGIN1 MRPS6 RETSAT FICD MOCS1 ZFAND3 C14orf119 FECH HSPB8 GNS ELOVL5 EIF3D OSTM1 DNAJC3 STYXL1 RPN2 CD63 MAGT1 STT3B ARFGEF2 RAB27A GOLPH3L
BTN2A2 RAB11FIP1 PPIB ADAMTSL5 NSFL1C TMED5 VAMP3 TMEM268 PIP4K2C GCC1 SLC7A5 HADHA TLCD3A TMEM147 LAMP2 RNF185 P4HB APP VAT1 STK24 SLC9A1 PGAP6 CLDN23 HLA-A SDC2
HS1BP3 FUCA2 CTNS GID4 ZDHHC9 SLC31A1 CALR C19orf38 ERGIC3 CTSL TPP1 PRKCD MESD DNAJB9 DERL2 NPC1 EEIG1 HEXB MIEF1 SDCBP SLC39A7 MAN2A1 FBXO7 LSR HSD17B14
DIAPH2 TMCO4 TXNDC11 ZNF468 SLC12A4 GPRC5C CD164 BLVRB DESI2 STT3A DNAJC1 YIPF2 DAP ERP29 RAB3IL1 PLPBP MAPKAPK3 P4HA1 DNM2 ADTRP RER1 PDIA3 CMTM8 SUPT6H TMEM214
PDIA6 BMP2 NFATC1 RELA ALDH9A1 SYNGR2 IL13RA2 MAN2B1 NPC2 GMPPA HADHB DAD1 CTNNAL1 SKIC2 SH3KBP1 TMC6 COASY TEX2 TMBIM1 SCAMP2 GNPDA1 DHCR7 ACSL1 AC005682.6 SSR4
SYMPK FTL CSTB DENND1C KCNQ4 DHRS3 CENPBD1P SMOX ALG12 PI4K2A CYSTM1 SURF1 HSBP1L1 WDR81 HIBADH TRAPPC2L DAZAP2 TMED9 SURF4 TM2D2 SRXN1 AKT1S1 ZNF317 RBM46 TFE3
EMC7 TNFRSF14 SWI5 STIM1 LAPTM4A RHOD ZNF600 NKPD1 WNT9A C8orf88 LSM10 HSCB GMPR2 ST6GALNAC4 HMOX1 PEPD MUL1 PRR5 C6orf89 LPCAT3 ORMDL2 TOM1L1 MCOLN1 TM9SF2 AAR2
TBC1D13 GCAT RASSF3 NUCB1 PREB PDLIM5 HDLBP RILP JOSD1 CD79A SLC7A1 GBA1 BET1L TMEM109 GNA13 TES EPB41L4B ARL1 FAM53C SCPEP1 SLC35C1 KCTD14 CILP2 MED26 LINC03040
SSR2 PPP6R1 MRPL37 SLC35A2 DPAGT1 SDF2L1 ABHD4 RBBP8 NUCB2 WIPI1 ANXA5 HSP90B1 C17orf107 HSD17B12 ALAS1 PHLDB3 IRF9 YIPF1 TBC1D2B DDOST SAP30BP MYO1D CTDSPL NMB SESN2
SLC38A12 TMEM102 PMP22 MSX2 SLC41A2 SNAP23 PTPN1 FAM174C ASCC2 ZNRF3 POLDIP2 VPS18 PSKH1 HAX1 ANG PLD5 UMAD1 TBL1X HPS3 MBP PSAP PDXDC1 COPG1 SLC50A1 POFUT2
FAM110C HMGCL EPOR ST3GAL4 GFPT1 TMEM185B ADSS1 SLC35E1 STXBP2 LDLRAP1 RAB5C GLB1 CLPTM1 MSRB1 TPT1 TTLL4 KATNA1 CDK18 ATF5 SPTLC1 RRAGC BAK1 AGTRAP ZMYND15 ZMPSTE24

Transcription factor: XBP1 (X-box binding protein 1)
